Relations of Homo sapiens SOX1 in MSigDB transcription factor motif sets, through Pathway Commons

SOX1 has its expression controlled by CEBPA; FOXJ1; MEF2A.